Organism: Schizosaccharomyces pombe
Source: PomBase single-locus phenotype annotations

Genes whose perturbation gives this phenotype (1):
- thp1 (uracil DNA N-glycosylase Thp1): thp1-I289P (amino_acid_mutation, Not assayed or wild type, Enzyme assay data) PMID:18789404; thp1-L157I (amino_acid_mutation, Not assayed or wild type, Enzyme assay data) PMID:18789404; thp1-S163A (amino_acid_mutation, Not assayed or wild type, Enzyme assay data) PMID:18789404; 2 more

Phenotype: decreased oxanine DNA N-glycosylase activity
A molecular function phenotype in which the observed rate of oxanine DNA N-glycosylase activity is decreased.
Identifier: FYPO:0004284
Synonyms: reduced oxanine DNA N-glycosylase activity
Parent terms: is a decreased catalytic activity; is a abnormal oxanine DNA N-glycosylase activity
